# GW694590A

Organism: Homo sapiens
Source: DSigDB
Evidence: kinase inhibitor profiling, GSK panel

Targets (1):
- PDGFRA (platelet derived growth factor receptor alpha): 6.1% of control activity at 1uM
